D-dopachrome decarboxylase activity
Sus scrofa, Gene Ontology annotations

Catalysis of the reaction: D-dopachrome + H+ = 5,6-dihydroxyindole + CO2.

Identifier: GO:0033981
Synonyms: dopachrome decarboxylase activity
Parent terms: is a carboxy-lyase activity
Aspect: molecular function
Evidence codes: IEA electronic annotation

Genes annotated directly (1):
- DDT (D-dopachrome tautomerase): enables, IEA
